Set: 19808960-Table2
Species: Homo sapiens
Database: Harmonizome dataset GeneSigDB Published Gene Signatures
Study: PMID:19808960
Link: http://genesigdb.org/genesigdb/signaturedetail.jsp?signatureId=19808960-Table2
Set type: PubMedID
Association: gene-PubMedID associations by PubMedID of publication reporting gene signature
Measurement: association by data aggregation

Genes (34):
- AKR1C3 (aldo-keto reductase family 1 member C3)
- ALOX12 (arachidonate 12-lipoxygenase, 12S type)
- ALOX5 (arachidonate 5-lipoxygenase)
- APOB (apolipoprotein B)
- APOE (apolipoprotein E)
- ATP1A2 (ATPase Na+/K+ transporting subunit alpha 2)
- CAT (catalase)
- COMT (catechol-O-methyltransferase)
- FOXO1 (forkhead box O1)
- FOXO3 (forkhead box O3)
- GGH (gamma-glutamyl hydrolase)
- GPX1 (glutathione peroxidase 1)
- GPX2 (glutathione peroxidase 2)
- GPX3 (glutathione peroxidase 3)
- GPX4 (glutathione peroxidase 4)
- GSR (glutathione-disulfide reductase)
- GSTO1 (glutathione S-transferase omega 1)
- HAO2 (hydroxyacid oxidase 2)
- IL12A (interleukin 12A)
- IL12B (interleukin 12B)
- INS (insulin)
- INSR (insulin receptor)
- LEPR (leptin receptor)
- MGMT (O-6-methylguanine-DNA methyltransferase)
- NOS3 (nitric oxide synthase 3)
- NOX1 (NADPH oxidase 1)
- PON1 (paraoxonase 1)
- PPARA (peroxisome proliferator activated receptor alpha)
- PPARD (peroxisome proliferator activated receptor delta)
- PPARG (peroxisome proliferator activated receptor gamma)
- PTGS2 (prostaglandin-endoperoxide synthase 2)
- SOD2 (superoxide dismutase 2)
- SOD3 (superoxide dismutase 3)
- TXN (thioredoxin)
